E2F4-21247883-LYMPHOBLASTOID-HUMAN
Homo sapiens, Harmonizome dataset ChEA Transcription Factor Binding Site Profiles

Study: PMID:21247883
Set type: transcription factor binding site profile
Association: gene-transcription factor binding site profile associations from low-throughput or high-throughput transcription factor functional studies
Measurement: association by data aggregation

Genes (2952):
AAAS, AAMDC, AARS1, ABCA17P, ABCA3, ABCB10, ABCB9, ABCC4, ABCD3, ABHD13, ABHD17C, ABHD2, ABHD4, ABI1, ABRAXAS2, ABTB3, ACAD8, ACADM, ACAT1, ACBD5, ACBD6, ACBD7, ACD, ACER3, ACIN1,
ACOT4, ACOT7, ACP2, ACSF3, ACTA2, ACTN3, ACTR1A, ACTR6, ACYP1, ADAM10, ADAM12, ADAM15, ADAM8, ADARB2, ADAT1, ADCK1, ADCY9, ADD3, ADGRB2, ADGRL2, ADIPOR1, ADK, ADM, ADO, ADORA2B,
ADPGK, ADPRM, ADPRS, ADRB1, ADSS2, AEN, AFG2B, AFG3L1P, AGL, AGO1, AGO3, AGTRAP, AHCYL1, AHDC1, AHNAK, AIDA, AIFM2, AIP, AIRIM, AK2, AK7, AKAP10, AKAP11, AKAP13, AKAP5,
AKIP1, AKIRIN1, AKR1A1, AKR7A2, AKTIP, ALDH18A1, ALDH2, ALDH3A2, ALDOA, ALG10, ALG10B, ALG11, ALG5, ALG6, ALG8, ALG9, ALKBH5, ALKBH8, ALOX5, ALOXE3, AMDHD1, AMDHD2, AMER2, AMFR, AMN,
AMN1, ANAPC15, ANAPC16, ANAPC5, ANG, ANGEL1, ANGEL2, ANGPTL5, ANKFY1, ANKLE2, ANKRD10, ANKRD13A, ANKRD13C, ANKRD13C-DT, ANKRD13D, ANKRD16, ANKRD26, ANKRD49, ANKRD52, ANKS3, ANO6, ANP32E, ANTKMT, ANXA2, AP2A2,
AP3S2, AP4B1, AP4E1, AP5M1, APAF1, APBB1IP, APEX1, APH1A, API5, APIP, APLP2, APOA1, APOLD1, APRT, AQP11, AQP6, ARF1, ARF6, ARFGAP2, ARG2, ARGLU1, ARHGAP11A, ARHGAP11B, ARHGAP17, ARHGAP19,
ARHGAP21, ARHGEF11, ARHGEF12, ARHGEF17, ARHGEF7, ARID1A, ARID2, ARID3B, ARID5B, ARIH1, ARL1, ARL14EP, ARL2, ARL2BP, ARL3, ARL5B, ARL6IP1, ARL6IP4, ARNT2, ARPC5, ARPP19, ARRB1, ARRB2, ARV1, ASAH2B,
ASCC1, ASCL1, ASCL2, ASIC1, ASPHD1, ASPM, ASRGL1, ATAD3A, ATAD3B, ATE1, ATF1, ATF7IP, ATG101, ATG13, ATG16L2, ATG2A, ATG2B, ATL1, ATL3, ATM, ATOH7, ATOSA, ATP10A, ATP11A, ATP13A2,
ATP1A1, ATP1A1-AS1, ATP1B1, ATP23, ATP2A1, ATP2A2, ATP2A3, ATP5F1B, ATP5F1C, ATP5MJ, ATP6V0A2, ATP6V0B, ATP6V0D1, ATP7B, ATP8B2, ATPAF1, ATPAF2, ATRNL1, ATXN2, ATXN2L, ATXN7L2, AUNIP, AURKAIP1, AURKB, AVEN,
AVPI1, B3GALNT2, B3GALT6, B3GAT3, B3GLCT, B3GNT1, B4GALNT1, B4GALT2, BACC1, BAD, BAG5, BAIAP3, BAMBI, BANP, BAZ1A, BBIP1, BBOF1, BCAR1, BCAR3, BCAR4, BCDIN3D, BCKDK, BCL10, BCL2L10, BCL7A,
BCL7C, BET1L, BICD1, BICDL1, BIRC2, BIRC3, BIVM, BLM, BLNK, BLOC1S1, BLOC1S2, BLTP2, BMAL1, BMAL2, BMF, BMP4, BMPR1A, BNIP2, BNIP3, BOLA1, BORA, BORCS5, BRCA2, BRD7, BRF1,
BRI3BP, BRMS1, BROX, BTAF1, BTBD1, BTBD10, BTBD6, BTBD7, BTG1, BTRC, BUB1B, BUB3, BUD13, C10orf55, C10orf88, C10orf95, C11orf24, C11ORF48, C11orf58, C11orf68, C11orf71, C11orf87, C12orf57, C12orf60, C14orf119,
C14orf93, C15orf40, C16orf86, C1orf115, C1orf122, C1orf159, C1orf174, C1orf21, C1orf216, C1orf35, C1orf50, C1orf52, C1orf56, C1orf74, C1orf94, C1QBP, C2CD3, C2CD5, CAB39L, CACHD1, CACNA1E, CACNB2, CACUL1, CACYBP, CALHM2,
CALM1, CAMK1D, CAMKK1, CAMKK2, CAMTA1, CAND1, CAP1, CAPRIN1, CAPRIN2, CAPZA1, CARHSP1, CARMIL3, CARS1, CASP7, CATSPER2P1, CBFB, CBL, CBX5, CCAR1, CCDC122, CCDC15, CCDC18, CCDC34, CCDC38, CCDC59,
CCDC6, CCDC7, CCDC77, CCDC82, CCDC83, CCDC85B, CCDC87, CCDC88C, CCDC90B, CCDC92, CCDC9B, CCNB2, CCND2, CCNDBP1, CCNF, CCNJ, CCNK, CCNL2, CCNT1, CCNY, CCP110, CCPG1, CCS, CCSAP, CCSER2,
CCT2, CCT3, CD1D, CD2BP2, CD46, CD55, CD58, CD59, CD63, CDAN1, CDC14A, CDC16, CDC20, CDC42BPB, CDC42EP2, CDC42SE1, CDC50B, CDC7, CDC73, CDCA3, CDCA4, CDCA5, CDCA8, CDH5, CDIN1,
CDIP1, CDK10, CDK11A, CDK11B, CDK17, CDK2, CDK2AP2, CDK4, CDKN1B, CDKN1C, CDKN2C, CDKN3, CDNF, CDR2, CDT1, CELF1, CEMP1, CENATAC, CENPF, CENPL, CENPN, CENPS, CENPT, CENPV, CEP126,
CEP152, CEP20, CEP290, CEP295, CEP55, CEP57, CEP83, CEP85, CEPT1, CERS2, CERS5, CFAP20, CFAP276, CFAP43, CFAP57, CFAP58, CFDP1, CFL1, CFL2, CGRRF1, CH25H, CHAC1, CHAMP1, CHAT, CHCHD1,
CHD1L, CHD4, CHD8, CHD9, CHEK1, CHFR, CHID1, CHKA, CHMP1A, CHMP4A, CHORDC1, CHP1, CHPT1, CHRNA5, CHST11, CHST6, CHSY1, CHTF18, CHTF8, CHTOP, CIAO2A, CIAO3, CIB2, CIDEB, CINP,
CIPC, CISD1, CIT, CITED4, CKAP2, CKAP4, CKAP5, CKB, CKLF, CKS1B, CLCC1, CLCN7, CLCNKB, CLEC16A, CLIP1, CLK3, CLN5, CLN6, CLP1, CLPB, CLSPN, CLUH, CLYBL, CMC2, CMIP,
CMPK1, CMTM4, CNEP1R1, CNIH1, CNN3, CNNM2, CNOT1, CNOT2, CNPY2, CNST, CNTNAP4, CNTROB, COA4, COA7, COA8, COCH, COG2, COG4, COG8, COL16A1, COMMD3, COMMD4, COMTD1, COP1, COPB1,
COPS3, COPS7A, COQ10A, COQ6, COQ7, COQ8A, CORO1B, CORO1C, CORO7, COTL1, COX10, COX15, COX20, COX4I1, COX5A, COX8A, COXFA4L2, CPAP, CPEB3, CPNE2, CPNE7, CPNE8, CPSF2, CPSF6, CPT2,
CPTP, CR1L, CRACR2B, CRAMP1, CREB3L4, CREBBP, CREBZF, CREG1, CREM, CRIP1, CRK, CROCC, CRY1, CRYL1, CSDE1, CSGALNACT2, CSMD2, CSRNP2, CSRP1, CSRP2, CSTF2T, CSTF3, CTBP2, CTC1, CTCF,
CTDNEP1, CTDSPL2, CTH, CTNS, CTPS1, CTSC, CTSD, CTU2, CUEDC2, CUL4A, CUL5, CUTC, CWC15, CWF19L1, CYB561A3, CYB5D1, CYB5R2, CYLD, CYP27B1, CYP2R1, CYP46A1, CZIB, DAP3, DAPK2, DARS2,
DBIL5P, DBNDD1, DCAF11, DCAF4, DCAF5, DCAF6, DCAF8, DCDC1, DCLRE1A, DCLRE1B, DCLRE1C, DCTN5, DCUN1D2, DCUN1D3, DCUN1D5, DDAH1, DDB1, DDB2, DDHD1, DDI2, DDIAS, DDIT4, DDOST, DDX10, DDX11,
DDX12P, DDX19A, DDX19B, DDX20, DDX21, DDX23, DDX24, DDX50, DDX51, DDX54, DDX55, DDX59, DDX6, DEAF1, DECR2, DEGS1, DENND10, DENND10P1, DENND1B, DENND2B, DENND2C, DENND5A, DENR, DEPDC1, DEPDC4,
DERA, DERL2, DESI2, DEXI, DFFA, DGAT2, DHCR24, DHCR7, DHDDS, DHODH, DHRS1, DHRS12, DHRS13, DHRS7, DHRS7B, DHTKD1, DHX38, DHX9, DIABLO, DIAPH3, DICER1, DIPK1A, DIS3L, DISP3, DLEU1,
DLEU2, DLG5, DLGAP5, DLST, DMAC2L, DMAP1, DMXL2, DNA2, DNAAF1, DNAAF2, DNAAF8, DNAH10, DNAH14, DNAH3, DNAI4, DNAJA2, DNAJA3, DNAJB12, DNAJC1, DNAJC11, DNAJC17, DNAJC24, DNAJC3, DNAJC6, DNAJC9,
DNM1L, DNMBP, DNTTIP2, DOCK7, DOCK9, DPF2, DPH5, DPH6, DPP3, DPYD, DR1, DRAM1, DRAM2, DRAP1, DRC10, DRC4, DRC8, DRG2, DTL, DTWD1, DUSP12, DUSP16, DUSP23, DUSP5, DUT,
DVL1, DVL2, DYNC1H1, DYNC1LI2, DYNLL1, DYNLRB2, DYRK2, DYRK3, E2F2, E2F7, E2F8, E4F1, EARS2, EBF3, EBNA1BP2, ECD, ECE1, ECHDC2, ECHS1, ECI1, EDARADD, EDC3, EDC4, EDRF1, EEA1,
EED, EEF1AKMT1, EEF1AKMT2, EEF1G, EEF2K, EFCAB11, EFCAB14, EFCAB7, EFHD2, EFNB2, EGLN3, EGR2, EHD1, EHD4, EI24, EID1, EID3, EIF2B1, EIF2B2, EIF3A, EIF3F, EIF3J, EIF3M, EIF4B, EIF4EBP2,
EIF4G2, EIF4G3, EIF5, ELAC2, ELAPOR1, ELK3, ELK4, ELL3, ELOA, ELOB, ELOVL1, ELP5, EMC1, EMC6, EMC8, EMC9, EME2, EML1, EML5, EMSY, ENAH, ENDOD1, ENKD1, ENKUR, ENO1,
ENO2, ENO3, ENOX1, ENTPD7, EP400, EPC1, EPS8, ERC1, ERCC5, ERG28, ERH, ERI2, ERI3, ERLIN1, ERMAP, ERO1A, ERO1B, ERP29, ERRFI1, ESD, ESPL1, ESPN, ESRRA, ESYT1, ETFA,
ETFBKMT, ETNK1, ETV3, EVA1B, EXD1, EXO1, EXO5, EXOC5, EXOC6, EXOC8, EXOSC1, EXOSC10, EXOSC6, EXOSC8, EXPH5, F2, FADD, FADS1, FADS2, FADS3, FAF1, FAH, FAHD1, FAM111A, FAM111B,
FAM149B1, FAM161B, FAM168A, FAM174B, FAM20B, FAM216A, FAM219B, FAM227B, FAM234A, FAM24B, FAM53B, FAM76A, FAM76B, FAM78B, FAM81A, FAN1, FANCA, FANCF, FANCI, FANCM, FANK1, FAR1, FAS, FBH1, FBN1,
FBXL14, FBXL15, FBXL19, FBXL19-AS1, FBXL3, FBXL8, FBXL9P, FBXO21, FBXO22, FBXO28, FBXO31, FBXO33, FBXO34, FBXO42, FBXW4, FBXW8, FCHSD2, FCSK, FDPS, FDX1, FEM1B, FEN1, FERRY3, FGD6, FGF9,
FGFBP3, FGFR1OP2, FGGY, FGR, FH, FHIP1B, FHIP2A, FHOD1, FIBP, FICD, FIRRM, FJX1, FKBP2, FKBP3, FKBP4, FLAD1, FLI1, FLII, FLOT2, FLVCR1, FLVCR2, FLYWCH1, FLYWCH2, FMNL3, FNBP1L,
FNDC3A, FNDC5, FNTB, FOS, FOSL1, FOXD2, FOXF1, FOXG1, FOXM1, FOXN3, FOXN4, FOXO1, FOXRED1, FRAT1, FRAT2, FRMD8, FSAF1, FSIP1, FTH1, FUOM, FUS, FUT4, FUT8, FXR2, G2E3,
GAB2, GABARAP, GABARAPL2, GABPB1, GABPB2, GADD45A, GALC, GALE, GALNS, GALNT18, GALNT2, GALNT4, GAN, GANAB, GAPDH, GAS2L3, GATC, GATD1, GATM, GBA1, GBA1LP, GBP3, GBP7, GCH1, GCHFR,
GCLM, GCSH, GDE1, GDF3, GDI2, GDPD5, GEMIN4, GFER, GFI1, GFOD3P, GGA2, GID4, GINS2, GINS3, GJA3, GLB1L3, GLCE, GLG1, GLIPR1L2, GLMN, GLOD4, GLRX2, GLRX3, GLRX5, GLS2,
GLTP, GLTPD2, GLUD1, GLUL, GLYR1, GMEB1, GNB1, GNB5, GNG5, GNL2, GNPAT, GNPNAT1, GNPTG, GNS, GOLGA8B, GOLT1B, GON4L, GON7, GPAM, GPHN, GPN2, GPN3, GPR135, GPR137, GPR137C,
GPR157, GPR158, GPR180, GPR3, GPR68, GPR88, GPSM2, GPT2, GRHL3, GRID1, GRIN2A, GRK2, GRK5, GSE1, GSPT1, GSTO1, GSTO2, GSTP1, GSTZ1, GTF2A1, GTF2F2, GTF2H1, GTF2H3, GTF3A, GTPBP4,
GXYLT1, H2AC20, H2AJ, H2AX, H2BC21, H3-3A, H6PD, HACD3, HAGH, HAPSTR1, HARBI1, HAS3, HASPIN, HAUS2, HAUS4, HCFC1R1, HCFC2, HCN3, HDAC1, HDDC3, HDGF, HDGFL3, HDIP1, HECTD1, HECTD2,
HECTD3, HELLS, HENMT1, HERC1, HERPUD1, HEXA, HFM1, HHAT, HHEX, HIC1, HIF1A, HIPK1, HIPK3, HIRIP3, HMBS, HMG20A, HMGB1, HMGN2, HMOX2, HMX2, HMX3, HNRNPA1, HNRNPA1P10, HNRNPF, HNRNPH3,
HNRNPR, HNRNPU, HNRNPUL2, HOXC4, HOXC5, HOXC6, HOXC8, HP1BP3, HPDL, HPS1, HPS5, HRAS, HRK, HS2ST1, HS3ST3B1, HSDL1, HSF4, HSP90AA1, HSP90B1, HSPA14, HSPA2, HSPA6, HSPA7, HSPA8, HYLS1,
IARS2, IBA57, ICE2, ICMT, ID3, IDE, IDH2, IDH3A, IDI1, IER5, IFI27L1, IFIT5, IFNLR1, IFT25, IFT38, IGF1R, IGHMBP2, IKBIP, IL10RA, IL4R, ILDR2, ILK, IMP3, INAVA, INCENP,
INF2, ING1, INKA2, INO80E, INPP5A, INPP5F, INPP5K, INSM2, INSRR, INTS11, INTS13, INTS14, INTS4, INTS5, INTS6, INTS7, IPMK, IPO13, IPO4, IPO5, IPO7, IPO9, IQCC, IQCH, IQCK,
IQGAP3, IRAK3, IRAK4, IREB2, IRF2BP2, IRF2BPL, IRF7, IRF8, ISCA2, ISCU, ISG20L2, ISL2, ISLR2, ITFG1, ITFG2, ITGA11, ITGB3BP, ITPK1, ITPKA, ITPKB, ITPR2, IVNS1ABP, JDP2, JKAMP, JMJD1C,
JMJD4, JMJD8, JPT2, JRKL, JUN, KANSL2, KARS1, KAT6B, KAT8, KATNAL1, KATNBL1, KAZALD1, KBTBD4, KBTBD7, KCNA1, KCNA3, KCNAB2, KCNC4, KCNH1, KCNK13, KCNMA1, KCNMB4, KCNQ1OT1, KCTD12, KCTD13,
KCTD3, KDM1A, KDM2A, KDM4D, KHDC4, KHDRBS1, KIAA0319L, KIAA0513, KIAA0753, KIF11, KIF14, KIF17, KIF18A, KIF1B, KIF20B, KIF21A, KIF21B, KIF23, KIF26B, KIF2C, KIF5A, KIF5B, KIFAP3, KIFBP, KIN,
KITLG, KLC1, KLC2, KLF13, KLF5, KLF6, KLHDC1, KLHDC2, KLHDC4, KLHL12, KLHL17, KLHL21, KLHL25, KLHL42, KLLN, KMT2A, KMT5A, KMT5B, KNL1, KNOP1, KNSTRN, KNTC1, KPNA3, KRABD5, KRAS,
KRTCAP2, KTN1, KYAT3, L2HGDH, L3HYPDH, LACC1, LAG3, LAMC1, LAMP1, LAMTOR2, LAMTOR5, LATS2, LBR, LCMT2, LCOR, LDAF1, LDB1, LDHA, LDHB, LDLRAP1, LEMD3, LEPR, LEPROT, LETMD1, LGALS3,
LGMN, LGTN, LHPP, LHX4, LIAT1, LIG4, LIN9, LINC01465, LITAF, LLPH, LMNTD2, LMO4, LNX2, LOC100130987, LOC100134368, LOC145783, LOC148413, LOC284023, LOC374443, LOC642846, LOC652276, LOC81691, LOH12CR2, LPCAT3, LPGAT1,
LRCH1, LRFN4, LRP4, LRP8, LRR1, LRRC20, LRRC27, LRRC40, LRRC41, LRRC42, LRRC47, LRRC49, LRRC56, LRRC57, LRRC8B, LRRC8C, LRRC8D, LRRK1, LRRK2, LRTOMT, LTB4R, LTB4R2, LTO1, LUC7L, LURAP1,
LYPLAL1, LYRM1, LYSET, LYSMD4, M6PR, MACO1, MAD2L2, MAGI3, MAGOH, MAGOHB, MALAT1, MAN1A2, MAN2A2, MAN2C1, MANEAL, MANSC1, MAP2K1, MAP2K5, MAP3K12, MAP3K6, MAP3K8, MAP3K9, MAP4K5, MAP6, MAP7D1,
MAPDA, MAPK1IP1L, MAPK6, MAPK7, MAPK8IP3, MAPKAPK2, MAPKAPK5, MAPKAPK5-AS1, MAPKBP1, MARCKSL1, MARF1, MARK3, MAST2, MASTL, MAX, MAZ, MC1R, MCAM, MCL1, MCM10, MCMBP, MCOLN3, MDM2, MDM4, MDP1,
MEAF6, MED4, MED9, MEF2A, MEF2D, MEIS2, MESP1, MESP2, METAP2, METRN, METTL13, METTL15, METTL18, METTL25, METTL25B, METTL26, METTL3, METTL9, MEX3B, MFAP1, MFN2, MFSD2A, MGA, MGAT2, MGMT,
MGRN1, MGST3, MIB2, MICOS10, MICU2, MIDEAS, MIEF2, MIER1, MINDY1, MINDY2, MINK1, MINPP1, MIPEP, MIR1915HG, MIR22HG, MIS12, MIS18BP1, MIXL1, MKI67, MLEC, MLH3, MLKL, MLLT10, MLLT11, MLST8,
MLXIP, MMAB, MMACHC, MMP15, MMS19, MNAT1, MNMIP1, MNS1, MNT, MOAP1, MON1B, MORF4L1, MORN1, MOSMO, MOV10, MPC2, MPDU1, MPHOSPH6, MPHOSPH8, MRE11, MRM3, MRPL11, MRPL16, MRPL17, MRPL20,
MRPL21, MRPL23, MRPL37, MRPL43, MRPL46, MRPL51, MRPL57, MRPS11, MRPS21, MRPS34, MRPS35, MRTO4, MSRB1, MSTO1, MSTO2P, MT2A, MTA1, MTA2, MTCH2, MTERF2, MTF2, MTFMT, MTFR1L, MTG1, MTHFD1,
MTHFS, MTHFSD, MTMR10, MTMR6, MTPAP, MTR, MTRFR, MUC1, MUS81, MUTYH, MVD, MVK, MXI1, MYBBP1A, MYCBP, MYCL, MYEF2, MYF6, MYH10, MYL6, MYO1C, MYO1E, MYO3A, MYO5A, MYO9A,
MYOD1, MZT1, N4BP1, N4BP2L1, NAA16, NAA25, NAA38, NAA40, NABP2, NADK, NADSYN1, NAE1, NAGPA, NANOG, NANOS1, NAP1L1, NAP1L4, NASP, NAV2, NAXE, NBPF1, NBPF3, NCAM1, NCAPD2, NCAPD3,
NCBP3, NCDN, NCKAP5L, NCOA4, NCOR1, NDC1, NDE1, NDEL1, NDFIP2, NDST2, NDUFA12, NDUFAF1, NDUFB1, NDUFB10, NDUFC2, NDUFS3, NDUFV1, NECAP2, NECTIN1, NEDD1, NEDD4, NEK1, NEK2, NEK3, NEK8,
NEK9, NEMP1, NENF, NET1, NETO2, NEURL1, NEUROG3, NFAT5, NFATC2IP, NFKB2, NFKBIA, NFYB, NFYC, NGB, NGDN, NGRN, NHLRC2, NHLRC3, NIBAN1, NID1, NIN, NIP7, NIPA1, NIPA2, NIT1,
NKAPD1, NLRC5, NLRP10, NLRP14, NLRP6, NMB, NME3, NMRAL1, NOB1, NOC2L, NOC3L, NOC4L, NOL9, NOLC1, NOP9, NOTCH2NLA, NPAT, NPC2, NPHP4, NQO1, NR1H3, NR2C1, NR2F2, NRAS, NRBF2,
NRGN, NRXN2, NRXN3, NSL1, NSMCE3, NSMCE4A, NSUN6, NT5C2, NT5M, NTAN1, NTHL1, NTN3, NTRK1, NUBP1, NUBP2, NUCB2, NUCKS1, NUDC, NUDT15, NUDT16L1, NUDT17, NUDT22, NUDT4, NUDT4B, NUDT7,
NUDT8, NUF2, NUMA1, NUMB, NUP107, NUP133, NUP160, NUP37, NUP58, NUP88, NUP93, NUP98, NUSAP1, NUTF2, NVL, NXF1, NXN, OAS3, OAZ2, OBI1, OCA2, ODF2L, ODR4, OGA, OGDHL,
OGFOD2, OIP5, OLFML2B, OPN3, OPTN, OR2L13, ORAI1, ORC1, ORC6, ORMDL2, OSBP, OSBPL8, OSBPL9, OSCP1, OSGEP, OTUB2, OTUD3, OTUD7B, OVCA2, OXA1L, P2RX4, P3H1, PA2G4, PAAF1, PABPC3,
PABPC4, PABPN1, PACS1, PACS2, PAFAH1B1, PAFAH1B2, PAGR1, PAK6, PALB2, PALMD, PALS1, PAM16, PAN2, PANK1, PANK4, PANX1, PAPOLA, PAQR4, PARD6A, PARK7, PARN, PARP1, PARP16, PARP2, PARP4,
PARP6, PARPBP, PARS2, PATL1, PAWR, PAX6, PBLD, PC, PCBP2, PCCA, PCGF5, PCGF6, PCID2, PCK2, PCLAF, PCNX1, PCNX2, PCNX4, PCOTH, PCP4L1, PCSK7, PDCD7, PDE1B, PDE4DIP, PDE8A,
PDF, PDHX, PDIA3, PDIK1L, PDLIM1, PDS5B, PDSS1, PDXDC1, PDZD7, PDZD8, PEBP1, PELP1, PER1, PEX10, PEX19, PFAS, PFDN2, PFKFB3, PFKP, PFN1, PGAM1, PGAM5, PGAP6, PGBD2, PGD,
PGM1, PGM2L1, PGP, PHAF1, PHETA1, PHF12, PHF13, PHF21A, PHF23, PHKB, PHKG2, PHLDA1, PHLDA2, PHLDA3, PHRF1, PHTF1, PHYH, PI4K2A, PIAS1, PIAS3, PIDD1, PIF1, PIGC, PIGH, PIGK,
PIGL, PIGV, PIH1D2, PIK3AP1, PIK3CD, PIK3R3, PIMREG, PINK1, PIP4K2C, PIP4P1, PIP5K1A, PITHD1, PITRM1, PKM, PKMYT1, PKN2, PLA2G15, PLAU, PLCB3, PLCG2, PLD2, PLEKHA1, PLEKHA8P1, PLEKHH1, PLEKHO1,
PLK1, PLK3, PLLP, PLOD1, PLPP3, PLSCR3, PLXNA2, PLXNC1, PMEL, PMF1, PMVK, PNMA1, PNN, PNP, PNRC2, POC1B, POFUT4, POGK, POGLUT2, POGZ, POLA2, POLD3, POLDIP2, POLE, POLE2,
POLG, POLR1D, POLR2A, POLR2C, POLR2L, POLR2M, POLR3C, POLR3E, POLR3K, POMP, POMT2, POU2AF1, POU2F1, POU2F3, POU3F1, POU4F1, POU6F1, PPA1, PPCDC, PPCS, PPFIA1, PPFIBP2, PPIB, PPIF, PPIH,
PPM1A, PPM1H, PPME1, PPP1CA, PPP1R12A, PPP1R12B, PPP1R8, PPP2R1B, PPP2R5A, PPP2R5E, PPP3CB, PPP4R3A, PPP6R3, PPRC1, PPT1, PPTC7, PRC1, PRCP, PRDM10, PRDM10-DT, PRDM16, PRDM2, PRDM4, PRDX1, PRDX5,
PRDX6, PRH1, PRIM1, PRKAB1, PRKAB2, PRKACB, PRKAG1, PRKCH, PRKCZ, PRKD1, PRM3, PRMT2IP, PRMT3, PRMT6, PRMT7, PROCA1, PROSER1, PRPF19, PRPF38A, PRPF38B, PRPF39, PRPF40B, PRPF8, PRR14, PRR4,
PRRG4, PRUNE1, PSD, PSEN2, PSMA1, PSMA3, PSMA5, PSMB2, PSMC3, PSMD13, PSMD7, PSMD9, PSME2, PSME3IP1, PSPC1, PSTK, PTBP2, PTDSS2, PTEN, PTER, PTGER2, PTGER3, PTGES3, PTGS2, PTHLH,
PTMS, PTP4A2, PTPMT1, PTPN11, PTPN6, PTPN9, PTPRU, PTS, PUM1, PUS1, PUS7L, PUSL1, PXMP2, PYCARD, PYCR2, PYGL, PYGO2, QSER1, R3HCC1L, RAB11A, RAB11FIP2, RAB11FIP3, RAB1B, RAB27A, RAB34,
RAB35, RAB3GAP2, RAB3IP, RAB40C, RAB4A, RAB6A, RABEP2, RABGGTA, RABIF, RACGAP1, RAD51, RAD51AP1, RAD52, RAD54L, RAD9A, RAD9B, RAI1, RAN, RANBP10, RANGRF, RAP1B, RAP1BL, RAP2A, RASA3, RASD1,
RASGRP1, RASL11A, RASSF3, RASSF4, RASSF5, RASSF7, RASSF8, RAVER2, RB1, RBBP4, RBBP5, RBBP6, RBL2, RBM14, RBM15, RBM17, RBM26, RBM34, RBM4, RBM4B, RBM7, RCBTB1, RCBTB2, RCC1, RCC2,
RCCD1, RCE1, RCN2, RCOR3, RDX, REC8, RECQL, REEP3, RELA, RELT, RER1, RERE, RERG, RESF1, RFC3, RFC5, RFWD3, RFXAP, RGL1, RGS10, RGS6, RHEBL1, RHNO1, RHOF, RHOG,
RHOT2, RHOU, RHOV, RIC8A, RIMKLA, RIMKLB, RIOX1, RITA1, RLF, RLIG1, RMDN3, RMI2, RMST, RNASE4, RNASEH2B, RNASEH2C, RNF10, RNF111, RNF115, RNF121, RNF141, RNF151, RNF166, RNF167, RNF169,
RNF187, RNF19B, RNF2, RNF214, RNF26, RNF31, RNF34, RNF40, RNFT2, RNH1, RNLS, RNPEP, RNPS1, RNU11, RO60, ROGDI, RORA, RPA1, RPA2, RPAIN, RPAP2, RPAP3, RPL13, RPL21, RPL23A,
RPL26, RPL27A, RPL36AL, RPL4, RPLP0, RPLP1, RPLP2, RPP25, RPP30, RPP38, RPP38-DT, RPPH1, RPRD2, RPS13, RPS15A, RPS2, RPS25, RPS6KA1, RPS6KA4, RPS6KA5, RPS6KB2, RPS6KC1, RPS8, RPUSD1, RRAGC,
RRM1, RRN3, RRP8, RSBN1, RSF1, RSL1D1, RSPRY1, RSRC2, RSRP1, RSU1, RTF1, RTKN2, RTL5, RTN3, RTRAF, RUFY2, RUNX3, RUSC1, RUSC1-AS1, RUSF1, RWDD3, RXYLT1, RYR2, S100A11, S100A13,
S1PR1, SAAL1, SAC3D1, SACK1G, SAMD11, SAMD13, SAMD15, SAMD4A, SAMD8, SARNP, SART1, SART3, SASS6, SAV1, SAXO6, SBF2, SBK1, SC5D, SCAF11, SCAMP5, SCARNA13, SCARNA2, SCCPDH, SCMH1, SCN8A,
SCO1, SCYL2, SCYL3, SDF4, SDHAF2, SDS, SEC11A, SEC61A2, SELENOH, SELENOS, SEMA4B, SEMA7A, SENP1, SENP3, SENP8, SEPHS1, SEPHS2, SERBP1, SESN3, SETD1A, SETD1B, SETD3, SETD6, SETDB2, SEZ6L2,
SF1, SF3A3, SF3B2, SF3B3, SF3B4, SFN, SFPQ, SFR1, SFSWAP, SFT2D2, SFXN2, SFXN3, SFXN4, SGF29, SGMS1, SGPP1, SGSM2, SH2B3, SH2D4B, SH3BGRL3, SH3GLB1, SHC1, SHCBP1, SHLD2, SHMT1,
SHMT2, SHOC2, SHPK, SIAE, SIAH1, SIGIRR, SIK2, SINHCAF, SIPA1, SIRT1, SIRT3, SIVA1, SKA3, SKI, SKIDA1, SLAIN1, SLC11A2, SLC12A4, SLC12A6, SLC15A3, SLC15A4, SLC16A1, SLC16A13, SLC24A4, SLC25A11,
SLC25A15, SLC25A16, SLC25A24, SLC25A28, SLC25A29, SLC25A3, SLC25A33, SLC25A35, SLC26A10P, SLC27A3, SLC2A13, SLC2A4, SLC30A1, SLC35A3, SLC35D1, SLC35E3, SLC35G1, SLC36A4, SLC37A2, SLC38A1, SLC38A2, SLC38A6, SLC39A1, SLC39A13, SLC39A9,
SLC3A2, SLC43A1, SLC43A2, SLC43A3, SLC45A3, SLC46A1, SLC46A3, SLC48A1, SLC50A1, SLC66A1, SLC6A5, SLC71A1, SLC7A1, SLC7A5, SLC7A5P2, SLC7A6, SLC7A6OS, SLC7A8, SLC8A3, SLC9A1, SLC9A5, SLC9D1, SLF2, SLIRP-OT1, SLK,
SLTM, SLX4, SMAD6, SMARCC2, SMC3, SMCR8, SMG5, SMG6, SMG7, SMIM12, SMYD4, SNAP23, SNAP47, SNAPIN, SNHG1, SNHG10, SNHG12, SNHG28, SNHG29, SNHG9, SNIP1, SNORA14B, SNORA16A, SNORA3A, SNORA44,
SNORA52, SNORA64, SNORA78, SNORD127, SNORD18A, SNORD25, SNORD26, SNORD27, SNORD28, SNORD42B, SNORD46, SNORD49A, SNORD49B, SNORD55, SNORD59A, SNORD60, SNORD68, SNORD9, SNRNP25, SNRNP40, SNRPA1, SNRPF, SNTB2, SNW1, SNX1,
SNX19, SNX22, SNX27, SNX6, SOAT1, SOCS1, SOCS2, SOCS4, SORL1, SORT1, SOX13, SP1, SPA17, SPAG5, SPAG7, SPATA1, SPATA2L, SPATA33, SPATS2, SPECC1, SPEN, SPEN-AS1, SPG11, SPG21, SPG7,
SPINDOC, SPNS1, SPRED1, SPRING1, SPRTN, SPRYD3, SPRYD4, SPRYD7, SPSB3, SPTSSA, SQOR, SRCAP, SRGAP1, SRM, SRP54, SRPRA, SRR, SRRM1, SRRM2, SRSF10, SRSF11, SRSF4, SRSF5, SRSF8, SRSF9,
SSBP3, SSH1, SSH3, SSRP1, SSU72, SSX2IP, ST3GAL3, ST3GAL4, ST7L, ST8SIA6, STAM, STAMBPL1, STARD10, STIL, STIM1, STK24, STK32C, STK33, STMN1, STOML1, STRIP1, STT3A, STUB1, STX4, STX6,
STYX, SUCLA2, SUCO, SUDS3, SUFU, SULT1A1, SUPT16H, SUSD6, SUV39H2, SVBP, SYDE2, SYNE2, SYNM, SYT11, SYT15, SYT7, SYVN1, TACSTD2, TADA1, TAF10, TAF12, TAF1A, TAF3, TAF5, TAF5L,
TAGLN2, TALDO1, TAOK2, TAOK3, TARBP1, TARBP2, TARS3, TAS1R1, TAS2R13, TATDN3, TAX1BP3, TBC1D10B, TBC1D12, TBC1D15, TBC1D2B, TBC1D4, TBCEL, TBK1, TBL3, TBX6, TC2N, TCEANC2, TCF12, TCF25, TCP11L1,
TCTN1, TCTN2, TDG, TDP1, TDRD1, TDRD3, TDRKH, TECPR2, TEDC1, TEDC2, TELO2, TENT4B, TENT5B, TENT5C, TERF2, TERF2IP, TESK2, TET1, TEX30, TEX9, TFAM, TFAP4, TFB2M, TFDP1, TGDS,
TGFB3, TGFBR3, THAP10, THAP11, THAP12, THEM4, THNSL1, THOC6, THRAP3, THSD1P1, THYN1, TIAL1, TICRR, TIGAR, TIGD3, TIMELESS, TIMM22, TINF2, TIPIN, TIPRL, TIRAP, TKFC, TLCD1, TLCD3A, TLCD4,
TLCD5, TLL2, TLNRD1, TM2D3, TM6SF1, TM7SF2, TM7SF3, TM9SF1, TM9SF2, TM9SF3, TMBIM4, TMBIM6, TMCC2, TMCC3, TMED10, TMED2, TMED3, TMED5, TMED8, TMEM102, TMEM106C, TMEM107, TMEM109, TMEM11, TMEM116,
TMEM117, TMEM120B, TMEM121, TMEM126B, TMEM134, TMEM135, TMEM138, TMEM170A, TMEM179B, TMEM200B, TMEM201, TMEM208, TMEM219, TMEM220, TMEM222, TMEM229B, TMEM25, TMEM254, TMEM256, TMEM258, TMEM263, TMEM39B, TMEM41B, TMEM51, TMEM53,
TMEM54, TMEM59, TMEM63A, TMEM79, TMEM80, TMEM9, TMEM97, TMEM9B, TMOD3, TMPO, TMTC3, TNFRSF12A, TNFRSF14, TNFRSF18, TNFRSF19, TNFRSF1B, TNFRSF8, TNFSF11, TNKS2, TOE1, TOLLIP, TOMM20, TOP3A, TOP6BL, TOR1AIP1,
TOR3A, TP53, TP53BP1, TP53BP2, TP73, TPCN1, TPCN2, TPI1, TPM1, TPM3, TPP2, TPR, TPRG1L, TPT1, TRADD, TRAF3, TRAF4, TRAF6, TRAF7, TRAPPC1, TRAPPC2L, TRAPPC3, TRAPPC4, TRAPPC6B, TRDMT1,
TRIAP1, TRIM11, TRIM13, TRIM33, TRIM44, TRIM45, TRIM46, TRIM9, TRIP11, TRIP4, TRMT112, TRMT13, TRMT5, TRNAU1AP, TROAP, TRPM7, TRPT1, TRUB1, TSACC, TSC2, TSC22D1, TSEN15, TSG101, TSKU, TSLIG1,
TSLIG3B, TSNAX, TSNAXIP1, TSPAN14, TSPAN15, TSPAN3, TSPAN4, TSR1, TSR3, TSSC4, TSSK3, TTC12, TTC13, TTC17, TTC19, TTC22, TTC4, TTC9C, TTF2, TTLL10, TTLL5, TTLL7, TUBA1B, TUBA1C, TUBGCP2,
TUBGCP3, TUBGCP4, TUBGCP5, TUFM, TULP3, TWF1, TWNK, TXLNA, TXNDC11, TXNDC16, TXNDC17, TXNL4B, TYSND1, UACA, UAP1, UBAC2, UBALD1, UBB, UBE2D1, UBE2G1, UBE2I, UBE2J2, UBE2N, UBE2Q2, UBE2T,
UBE3A, UBE4B, UBFD1, UBL3, UBL7, UBN1, UBQLN4, UBR4, UBR7, UBTD1, UBXN11, UCHL3, UCHL5, UCK2, UCP2, UEVLD, UGGT2, ULK1, ULK2, ULK3, UNC45A, UNC79, UNC93B1, UNG, UNKL,
UPF3A, UQCC3, UQCRH, URB2, UROD, USF1, USP1, USP10, USP12, USP15, USP2, USP21, USP22, USP24, USP28, USP3, USP31, USP33, USP48, USP5, USPL1, UTP20, UTP25, UTP4, UVRAG,
VAMP1, VAMP4, VANGL1, VASH1, VASH2, VAT1L, VAV3, VCL, VCPKMT, VDAC2, VDR, VEZT, VIM, VKORC1, VMA12, VPS11, VPS13D, VPS26A, VPS26B, VPS29, VPS33A, VPS35, VPS36, VPS37B, VPS37C,
VPS45, VPS4A, VPS9D1, VRK1, VSIR, VTI1A, VTI1B, WAC, WAPL, WASHC4, WBP11, WBP4, WDFY2, WDHD1, WDR24, WDR37, WDR47, WDR59, WDR74, WDR76, WDR89, WDR90, WDTC1, WEE1, WHAMM,
WIF1, WNK1, WNT1, WNT10B, WNT11, WRAP53, WRAP73, WSB1, WWOX, WWP2, XKR8, XPNPEP1, XPO4, XPOT, XRCC3, YAF2, YAP1, YARS2, YBX2, YBX3, YEATS4, YIF1A, YLPM1, YME1L1, YPEL3,
YRDC, YTHDF2, YWHAE, YY1, YY1AP1, ZBTB1, ZBTB17, ZBTB25, ZBTB4, ZBTB41, ZBTB42, ZBTB44, ZBTB8A, ZC2HC1C, ZC3H12A, ZC3H12C, ZC3H14, ZC3H18, ZCCHC17, ZCCHC8, ZDHHC1, ZDHHC13, ZDHHC16, ZDHHC17, ZDHHC18,
ZDHHC24, ZDHHC5, ZDHHC6, ZDHHC7, ZEB1, ZFAND4, ZFAND6, ZFHX3, ZFP1, ZFP3, ZFP36L1, ZFP69, ZFP69B, ZFP90, ZFP91, ZFP91-CNTF, ZFPL1, ZFYVE19, ZFYVE21, ZFYVE27, ZKSCAN2, ZMYM1, ZMYM2, ZMYM4, ZMYM5,
ZMYND11, ZMYND12, ZNF10, ZNF140, ZNF143, ZNF174, ZNF18, ZNF195, ZNF200, ZNF202, ZNF214, ZNF215, ZNF219, ZNF22, ZNF22-AS1, ZNF23, ZNF239, ZNF248, ZNF25, ZNF26, ZNF263, ZNF267, ZNF268, ZNF276, ZNF287,
ZNF32, ZNF326, ZNF33A, ZNF384, ZNF410, ZNF436, ZNF436-AS1, ZNF500, ZNF511, ZNF518A, ZNF593, ZNF594, ZNF598, ZNF605, ZNF624, ZNF644, ZNF646, ZNF664, ZNF668, ZNF669, ZNF670, ZNF672, ZNF678, ZNF684, ZNF687,
ZNF688, ZNF689, ZNF691, ZNF692, ZNF695, ZNF697, ZNF710, ZNF747, ZNF75A, ZNF764, ZNF768, ZNF770, ZNF785, ZNF821, ZNF839, ZNF84, ZNHIT2, ZNRF1, ZSCAN2, ZSCAN29, ZSCAN32, ZSWIM7, ZSWIM8, ZW10, ZWILCH,
ZWINT, ZZZ3
